Organism: Mus musculus
Source: miEAA, GO Annotations indirect mature

microRNAs (30):
mmu-let-7b-5p mmu-miR-106b-5p mmu-miR-1187 mmu-miR-15a-5p mmu-miR-16-5p mmu-miR-17-5p mmu-miR-181a-5p mmu-miR-1904 mmu-miR-195a-5p mmu-miR-204-5p mmu-miR-20a-5p mmu-miR-210-3p mmu-miR-223-3p mmu-miR-3098-3p mmu-miR-3105-3p mmu-miR-340-5p mmu-miR-34a-5p mmu-miR-429-3p mmu-miR-449a-5p mmu-miR-466a-5p mmu-miR-466d-5p mmu-miR-466e-5p mmu-miR-466i-5p mmu-miR-466k mmu-miR-466l-5p
mmu-miR-466p-5p mmu-miR-497a-5p mmu-miR-503-5p mmu-miR-741-3p mmu-miR-7b-5p

microRNA set: renal system process (GO:0003014)
